Organism: Mus musculus
Source: miEAA, GO Annotations indirect mature

microRNAs (103):
- mmu-let-7c-5p
- mmu-miR-101a-3p
- mmu-miR-101b-3p
- mmu-miR-106a-5p
- mmu-miR-107-3p
- mmu-miR-122-5p
- mmu-miR-124-3p
- mmu-miR-125b-5p
- mmu-miR-126a-3p
- mmu-miR-126a-5p
- mmu-miR-128-3p
- mmu-miR-129-5p
- mmu-miR-134-5p
- mmu-miR-136-5p
- mmu-miR-141-3p
- mmu-miR-142a-3p
- mmu-miR-144-3p
- mmu-miR-146a-5p
- mmu-miR-155-3p
- mmu-miR-155-5p
- mmu-miR-15a-5p
- mmu-miR-17-3p
- mmu-miR-17-5p
- mmu-miR-181a-5p
- mmu-miR-182-5p
- mmu-miR-1894-5p
- mmu-miR-190a-5p
- mmu-miR-1969
- mmu-miR-199a-5p
- mmu-miR-19b-3p
- mmu-miR-1a-3p
- mmu-miR-200a-3p
- mmu-miR-200b-3p
- mmu-miR-200c-3p
- mmu-miR-204-5p
- mmu-miR-20b-5p
- mmu-miR-210-3p
- mmu-miR-211-5p
- mmu-miR-22-3p
- mmu-miR-23b-3p
- mmu-miR-24-3p
- mmu-miR-26a-5p
- mmu-miR-27a-3p
- mmu-miR-27b-3p
- mmu-miR-3097-3p
- mmu-miR-30a-5p
- mmu-miR-30b-5p
- mmu-miR-30c-5p
- mmu-miR-31-5p
- mmu-miR-324-3p
- mmu-miR-329-3p
- mmu-miR-335-3p
- mmu-miR-335-5p
- mmu-miR-340-5p
- mmu-miR-344d-3p
- mmu-miR-344e-3p
- mmu-miR-344f-3p
- mmu-miR-3473c
- mmu-miR-34b-5p
- mmu-miR-362-3p
- mmu-miR-363-3p
- mmu-miR-369-3p
- mmu-miR-374b-5p
- mmu-miR-375-3p
- mmu-miR-377-3p
- mmu-miR-410-3p
- mmu-miR-421-3p
- mmu-miR-425-5p
- mmu-miR-429-3p
- mmu-miR-449a-5p
- mmu-miR-451a
- mmu-miR-466b-3p
- mmu-miR-466c-3p
- mmu-miR-466d-5p
- mmu-miR-466f-3p
- mmu-miR-466g
- mmu-miR-466h-5p
- mmu-miR-466i-3p
- mmu-miR-466i-5p
- mmu-miR-466j
- mmu-miR-466k
- mmu-miR-466l-5p
- mmu-miR-466m-3p
- mmu-miR-466m-5p
- mmu-miR-466n-5p
- mmu-miR-466o-3p
- mmu-miR-466p-3p
- mmu-miR-466q
- mmu-miR-467f
- mmu-miR-494-3p
- mmu-miR-5101
- mmu-miR-669c-3p
- mmu-miR-669m-5p
- mmu-miR-6901-3p
- mmu-miR-6940-3p
- mmu-miR-709
- mmu-miR-717
- mmu-miR-741-3p
- mmu-miR-758-3p
- mmu-miR-7685-5p
- mmu-miR-7b-5p
- mmu-miR-875-3p
- mmu-miR-9-5p

microRNA set: E-box binding (GO:0070888)
